Gene list: GOBP_MITOTIC_SISTER_CHROMATID_COHESION_CENTROMERIC
Species: Mus musculus
Database: MSigDB 2026.2.Mm, GO biological process
Description: mitotic sister chromatid cohesion, centromeric
Exact source: GO:0071962

Members (7):
- Bub1 (BUB1, mitotic checkpoint serine/threonine kinase)
- Cdk11b (cyclin dependent kinase 11B)
- Naa10 (N(alpha)-acetyltransferase 10, NatA catalytic subunit)
- Naa50 (N(alpha)-acetyltransferase 50, NatE catalytic subunit)
- Sgo1 (shugoshin 1)
- Sgo2a (shugoshin 2A)
- Sgo2b (shugoshin 2B)
